# transcription cis-regulatory region binding

Organism: Sus scrofa
Source: Gene Ontology annotations
Aspect: molecular function
Further genes annotated only to more specific terms: 980
Evidence codes: IBA biological aspect of ancestor; IDA direct assay; IEA electronic annotation; ISS sequence or structural similarity

Binding to a specific sequence of DNA that is part of a regulatory region that controls transcription of that section of the DNA. The transcribed region might be described as a gene, cistron, or operon.

Genes annotated directly (8):
- ATMIN (ATM interactor): enables, IEA; IBA
- F1RTW1: enables, ISS; IBA
- GATA4 (GATA binding protein 4): enables, IDA (has input ENSEMBL:ENSSSCG00000026109) PMID:15059951; IEA
- JUN (Jun proto-oncogene, AP-1 transcription factor subunit): enables, IEA; ISS; ISS PMID:22083952
- LOC102166602 (ATM interactor): enables, IEA; IBA
- RXRA (retinoid X receptor alpha): contributes to, IEA | enables, IEA
- SOX11 (SRY-box transcription factor 11): enables, ISS; IEA
- SOX4 (SRY-box transcription factor 4): enables, ISS; IEA

Genes annotated directly: enables, IEA (149):
- ERBB4 (erb-b2 receptor tyrosine kinase 4)
- HHEX (hematopoietically expressed homeobox)
- TCF7 (transcription factor 7)
- CHD3 (chromodomain helicase DNA binding protein 3)
- ZBED2 (zinc finger BED-type containing 2)
- ATF6 (activating transcription factor 6)
- ZNF174 (zinc finger protein 174)
- SOX9 (SRY-box transcription factor 9)
- CDK5RAP2 (CDK5 regulatory subunit associated protein 2)
- FOXK1 (forkhead box K1)
- ETV5 (ETS variant transcription factor 5)
- ZBTB8A (zinc finger and BTB domain containing 8A)
- HMGA2 (high mobility group AT-hook 2)
- TAF9 (TATA-box binding protein associated factor 9)
- EGR1 (early growth response 1)
- PRDM5 (PR/SET domain 5)
- FOXC2 (forkhead box C2)
- SOX18 (SRY-box transcription factor 18)
- ZNF148 (zinc finger protein 148)
- HMGB2 (high mobility group box 2)
- CIART (circadian associated repressor of transcription)
- GLI2 (GLI family zinc finger 2)
- NANOG (Nanog homeobox)
- GATA3 (GATA binding protein 3)
- NFATC2 (nuclear factor of activated T cells 2)
- ZBED6 (zinc finger BED-type containing 6)
- FOSL2 (FOS like 2, AP-1 transcription factor subunit)
- IRF5 (interferon regulatory factor 5)
- ZBTB48 (zinc finger and BTB domain containing 48)
- TP63 (tumor protein p63)
- IRF2 (interferon regulatory factor 2)
- MACROH2A2 (macroH2A.2 histone)
- KDM5A (lysine demethylase 5A)
- GATA5 (GATA binding protein 5)
- FOXA1 (forkhead box A1)
- IRF6 (interferon regulatory factor 6)
- TCF7L2 (transcription factor 7 like 2)
- MRTFA (myocardin related transcription factor A)
- SOX12 (SRY-box transcription factor 12)
- SOX7 (SRY-box transcription factor 7)
- PBX1 (PBX homeobox 1)
- FEZF1 (FEZ family zinc finger 1)
- SP1 (Sp1 transcription factor)
- ZNF513 (zinc finger protein 513)
- ZNF639 (zinc finger protein 639)
- FOXA2 (forkhead box A2)
- CTCFL (CCCTC-binding factor like)
- NFKB1 (nuclear factor kappa B subunit 1)
- CREB3L2 (cAMP responsive element binding protein 3 like 2)
- HINFP (histone H4 transcription factor)
- BRD4 (bromodomain containing 4)
- ATF3 (activating transcription factor 3)
- PAX2 (paired box 2)
- CBX4 (chromobox 4)
- XRCC5 (X-ray repair cross complementing 5)
- SOX6 (SRY-box transcription factor 6)
- SOX5 (SRY-box transcription factor 5)
- RFX3 (regulatory factor X3)
- NKX3-1 (NK3 homeobox 1)
- PRDM16 (PR/SET domain 16)
- RAD23B (RAD23 homolog B, nucleotide excision repair protein)
- GRHL1 (grainyhead like transcription factor 1)
- RFX6 (regulatory factor X6)
- A0A5G2QGE6
- ISL1 (ISL LIM homeobox 1)
- GLIS2 (GLIS family zinc finger 2)
- IRF3 (interferon regulatory factor 3)
- CRY2 (cryptochrome circadian regulator 2)
- HNRNPL (heterogeneous nuclear ribonucleoprotein L)
- ZNF263 (zinc finger protein 263)
- FOXA3 (forkhead box A3)
- ATF6B (activating transcription factor 6 beta)
- LHX3 (LIM homeobox 3)
- XRCC6 (X-ray repair cross complementing 6)
- E2F1 (E2F transcription factor 1)
- PITX2 (paired like homeodomain 2)
- BRCA1 (BRCA1 DNA repair associated)
- TP73 (tumor protein p73)
- TNF (tumor necrosis factor)
- KCNH2 (potassium voltage-gated channel subfamily H member 2)
- TP53 (tumor protein p53)
- NKX2-5 (NK2 homeobox 5)
- MZF1 (myeloid zinc finger 1)
- SOX13 (SRY-box transcription factor 13)
- SMAD6 (SMAD family member 6)
- FOXJ1 (forkhead box J1)
- SOX17 (SRY-box transcription factor 17)
- ETS1 (ETS proto-oncogene 1, transcription factor)
- DLX3 (distal-less homeobox 3)
- KLF15 (KLF transcription factor 15)
- ZBTB14 (zinc finger and BTB domain containing 14)
- FOXF1 (forkhead box F1)
- RARA (retinoic acid receptor alpha)
- GATA1 (GATA binding protein 1)
- NFATC4 (nuclear factor of activated T cells 4)
- FOXO3 (forkhead box O3)
- TFAP4 (transcription factor AP-4)
- IRF4 (interferon regulatory factor 4)
- ZNF579 (zinc finger protein 579)
- CEBPA (CCAAT enhancer binding protein alpha)
- FOXI1 (forkhead box I1)
- NFE2L2 (NFE2 like bZIP transcription factor 2)
- CDX1 (caudal type homeobox 1)
- NR1D1 (nuclear receptor subfamily 1 group D member 1)
- A0A8W4FHE4
- SREBF2 (sterol regulatory element binding transcription factor 2)
- TBX21 (T-box transcription factor 21)
- PIAS1 (protein inhibitor of activated STAT 1)
- GATA6 (GATA binding protein 6)
- YAP1 (Yes1 associated transcriptional regulator)
- TFCP2 (transcription factor CP2)
- IRF8 (interferon regulatory factor 8)
- ZNF281 (zinc finger protein 281)
- GABPA (GA binding protein transcription factor subunit alpha)
- ATOH7 (atonal bHLH transcription factor 7)
- BRD7 (bromodomain containing 7)
- FOXC1 (forkhead box C1)
- NKX2-1 (NK2 homeobox 1)
- RBBP5 (RB binding protein 5, histone lysine methyltransferase complex subunit)
- DLX2 (distal-less homeobox 2)
- MAFK (MAF bZIP transcription factor K)
- HSF1 (heat shock transcription factor 1)
- ATF4 (activating transcription factor 4)
- DLX5 (distal-less homeobox 5)
- ZBED4 (zinc finger BED-type containing 4)
- NR5A2 (nuclear receptor subfamily 5 group A member 2)
- FEZF2 (FEZ family zinc finger 2)
- IRF9 (interferon regulatory factor 9)
- TFEB (transcription factor EB)
- TAF7 (TATA-box binding protein associated factor 7)
- IRF7 (interferon regulatory factor 7)
- HOXA13 (homeobox A13)
- SMAD4 (SMAD family member 4)
- SFPQ (splicing factor proline and glutamine rich)
- PROX1 (prospero homeobox 1)
- TAL1 (TAL bHLH transcription factor 1, erythroid differentiation factor)
- MESP1 (mesoderm posterior bHLH transcription factor 1)
- ZNF217 (zinc finger protein 217)
- CFP (complement factor properdin)
- POU5F1 (POU class 5 homeobox 1)
- FOXK2 (forkhead box K2)
- ATF5 (activating transcription factor 5)
- RELA (RELA proto-oncogene, NF-kB subunit)
- HNF4A (hepatocyte nuclear factor 4 alpha)
- RXRB (retinoid X receptor beta)
- GFI1 (growth factor independent 1 transcriptional repressor)
- CEBPD (CCAAT enhancer binding protein delta)
- HOXC13 (homeobox C13)
- ZBTB46 (zinc finger and BTB domain containing 46)

Genes annotated directly: enables, IBA (40):
PRDM10, BASP1, LOC100517161, ZNF235, FOXN1, ZNF574, ARID4B, ANKRD23, ZNF16, ZNF423, ZNF782, PER3, AHRR, I3L661, ZNF668, BAHD1, POGZ, ZNF112, ZNF629, MAEL, ZNF507, ZFP64, ZNF142, LOC102164547, A0A4X1UDW8,
ZNF48, A0A4X1TUB7, LOC100627241, VSX1, ZNF319, ZNF606, F1S6T5, LOC100627762, ARID5A, ARID4A, ZUP1, ZNF793, LOC100624329, PER2, ZNF770

Genes annotated directly: contributes to, IEA (8):
- NFYB (nuclear transcription factor Y subunit beta)
- HAND2 (heart and neural crest derivatives expressed 2)
- HAND1 (heart and neural crest derivatives expressed 1)
- NFYA (nuclear transcription factor Y subunit alpha)
- HDAC5 (histone deacetylase 5)
- NR1H3 (nuclear receptor subfamily 1 group H member 3)
- TCF12 (transcription factor 12)
- MSX1 (msh homeobox 1)

Genes annotated directly: enables, IBA; IEA (10):
- AHR (aryl hydrocarbon receptor)
- ARID5B (AT-rich interaction domain 5B)
- ASH2L (ASH2 like, histone lysine methyltransferase complex subunit)
- FOXH1 (forkhead box H1)
- GABPB1 (GA binding protein transcription factor subunit beta 1)
- MEN1 (menin 1)
- PER1 (period circadian regulator 1)
- TAF2 (TATA-box binding protein associated factor 2)
- TBL1XR1 (TBL1X/Y related 1)
- ZNF658 (zinc finger protein 658)

Genes annotated directly: enables, IEA; ISS (4):
WT1, SOX10, EGR2, IRF1

Genes annotated directly: enables, ISS (6):
- POU2F2 (POU class 2 homeobox 2)
- STAT3 (signal transducer and activator of transcription 3)
- PPARG (peroxisome proliferator activated receptor gamma)
- KLF17 (KLF transcription factor 17)
- MEF2C (myocyte enhancer factor 2C)
- AR (androgen receptor)

Identifier: GO:0000976
Synonyms: transcription regulatory region sequence-specific DNA binding
Parent terms: is a transcription regulatory region nucleic acid binding; is a sequence-specific double-stranded DNA binding
Child terms with annotated genes: RNA polymerase II transcription regulatory region sequence-specific DNA binding (1089); cis-regulatory region sequence-specific DNA binding (963); RNA polymerase III transcription regulatory region sequence-specific DNA binding (8); mitochondrial promoter sequence-specific DNA binding (2); core promoter sequence-specific DNA binding (28); transcription termination site sequence-specific DNA binding (2); intronic transcription regulatory region sequence-specific DNA binding (10); RNA polymerase I transcription regulatory region sequence-specific DNA binding (7); purine-rich negative regulatory element binding (3)
